Organism: Mus musculus
Source: miEAA, GO Annotations indirect mature

microRNAs (5):
mmu-miR-206-3p mmu-miR-1a-3p mmu-miR-29b-1-5p mmu-miR-17-5p mmu-miR-140-3p

microRNA set: biological process involved in interaction with symbiont (GO:0051702)
